GO term: Z disc
Species: Gallus gallus
Database: Gene Ontology annotations
Description: Platelike region of a muscle sarcomere to which the plus ends of actin filaments are attached.
Identifier: GO:0030018
Synonyms: Z band; Z disk; Z line
Parent terms: is a cellular anatomical structure; part of I band
Child terms with annotated genes: titin-telethonin complex (2)
Aspect: cellular component
Evidence codes: IBA biological aspect of ancestor; IDA direct assay; IEA electronic annotation; ISS sequence or structural similarity

Genes annotated directly (8):
- HSPB1 (heat shock protein family B (small) member 1): located in, IEA; ISS PMID:15135047
- MYPN (myopalladin): colocalizes with, IEA | located in, IEA
- VCL (vinculin): located in, IDA (part of skeletal muscle myoblast) PMID:19166831
- ACTN2 (actinin alpha 2): is active in, IBA | located in, IEA; ISS
- CAPN3 (calpain 3): located in, ISS
- DES (desmin): is active in, IBA | located in, ISS; IEA
- PPP1R12A (protein phosphatase 1 regulatory subunit 12A): is active in, IBA | located in, ISS
- PDLIM3 (PDZ and LIM domain 3): located in, IDA (part of myotube; part of skeletal muscle tissue) PMID:10506181; IEA | is active in, IBA

Genes annotated directly: located in, IEA (44):
KCNN3, PALLD, FRG1BP, DST, KRT24, CAPZA1, A0A8V0Z3T2, CRYAB, HOMER1, PPP2R5A, FHL3, JPH1, A0A8V0XZS0, GGPS1, UNC45B, TRIM63, CAPZB, DNAJB4, ATP2B4, PDLIM1, PARVB, CACNA1D, SPTAN1, JUP, OBSCN,
FBP2, KCNN2, NOS1, DNAJB6, RHOG2, PARVA, SYNE2, BMP10, FHL2, KCNN1, MYL12B, PGM5, CAPZA2, CTNNB1, NOS1AP, A0A8V0ZUU8, DMD, BAG3, SMN

Genes annotated directly: is active in, IBA | located in, IEA (14):
ACTN1, A0A8V0YZ16, TCAP, PDLIM7, NRAP, CASQ2, RYR2, NEB, MYOZ2, STUB1, LDB3, NEBL, MYOZ1, CSRP3

Genes annotated directly: is active in, IBA (11):
- ACTN4 (actinin, alpha 4)
- C10orf71 (C10orf71 homolog)
- CSRP1 (cysteine and glycine rich protein 1)
- NEXN (nexilin F-actin binding protein)
- PDLIM4 (PDZ and LIM domain 4)
- PDLIM5 (PDZ and LIM domain 5)
- PPP1R12B (protein phosphatase 1 regulatory subunit 12B)
- RYR3 (ryanodine receptor 3)
- SYNPO (synaptopodin)
- SYNPO2 (synaptopodin 2)
- SYNPO2L (synaptopodin 2 like)
